# prothoracic sternal muscle cell

Organism: Drosophila melanogaster
Source: FlyBase phenotype annotations (phenotypic class, or the anatomical structure affected)

Any muscle cell (FBbt:00005074) that is part of some prothoracic sternal muscle (FBbt:00058861).

Genes whose perturbation gives this phenotype (1):
- wupA (wings up A): wupA<fliH> (cold sensitive) PMID:25747460

Identifier: FBbt:00003339
Parent terms: is a somatic muscle cell of prothorax; part of prothoracic sternal muscle
